Organism: Homo sapiens
Source: CellMarker 2.0
Tissue: Lymphoid tissue
Condition: normal

Marker genes (1):
- DES (desmin): experiment (PMID 31010835)

Cell type: Smooth muscle cell, Lymphoid tissue
Cell Ontology: CL:0000192
Papers: Single-Cell Lymphocyte Heterogeneity in Advanced Cutaneous T-cell Lymphoma Skin Tumors. Clinical cancer research : an official journal of the American Association for 2019 (PMID 31010835)
